fatty-acyl-CoA synthase activity
Canis lupus familiaris, Gene Ontology annotations

Catalysis of the reaction: acetyl-CoA + n malonyl-CoA + 2n NADH + 2n NADPH + 4n H+ = a long-chain acyl-CoA + n CoA + n CO2 + 2n NAD+ + 2n NADP+.

Identifier: GO:0004321
Synonyms: fatty acyl CoA synthase activity
Parent terms: is a acyltransferase activity, transferring groups other than amino-acyl groups
Aspect: molecular function
Evidence codes: IBA biological aspect of ancestor; IEA electronic annotation

Genes annotated directly (4):
- LOC479821 (acyl-coenzyme A synthetase ACSM4, mitochondrial): enables, IBA; IEA
- ACSM3 (acyl-CoA synthetase medium chain family member 3): enables, IBA; IEA
- LOC479822 (acyl-coenzyme A synthetase ACSM2A, mitochondrial): enables, IEA
- ACSM5 (acyl-CoA synthetase medium chain family member 5): enables, IBA; IEA
